Organism: Homo sapiens
Source: TFLink, small-scale evidence

Targets (11):
- BCL2 (BCL2 apoptosis regulator): inferred by curator [TRRUST]; PMID 14769944, 29087512
- BID (BH3 interacting domain death agonist): inferred by curator [TRRUST]; PMID 20731660, 29087512
- CCNA2 (cyclin A2): inferred by curator [TRRUST]; PMID 20731660, 14527952, 29087512
- CEBPA (CCAAT enhancer binding protein alpha): inferred by curator [TRRUST]; PMID 29087512, 19723763
- CRABP1 (cellular retinoic acid binding protein 1): inferred by curator [TRRUST]; PMID 29087512, 18000064
- CXCR4 (C-X-C motif chemokine receptor 4): chromatin immunoprecipitation assay, inferred by curator [GTRD, TRRUST]; PMID 18568019, 29087512, 27924024
- GFI1 (growth factor independent 1 transcriptional repressor): inferred by curator [TRRUST]; PMID 29087512, 19723763
- ID2 (inhibitor of DNA binding 2): chromatin immunoprecipitation assay, inferred by curator [GTRD, TRRUST]; PMID 29087512, 27924024, 19723763
- LEF1 (lymphoid enhancer binding factor 1): inferred by curator [TRRUST]; PMID 29087512, 19723763
- MYC (MYC proto-oncogene, bHLH transcription factor): inferred by curator [FANTOM4_via_DoRothEA]; PMID 20211142, 14645547
- SOX9 (SRY-box transcription factor 9): inferred by curator [TRRUST]; PMID 29087512, 21547890

Transcription factor: ZBTB16 (zinc finger and BTB domain containing 16)
